GO term: calcium-dependent protein serine/threonine kinase activity
Species: Gallus gallus
Database: Gene Ontology annotations
Description: Calcium-dependent catalysis of the reactions: ATP + a protein serine = ADP + protein serine phosphate; and ATP + a protein threonine = ADP + protein threonine phosphate.
Identifier: GO:0009931
Parent terms: is a protein serine/threonine kinase activity
Child terms with annotated genes: calcium,diacylglycerol-dependent serine/threonine kinase activity (3)
Aspect: molecular function
Evidence codes: IBA biological aspect of ancestor

Genes annotated directly: enables, IBA (5):
CAMK4 MAPKAPK2 MAPKAPK5 MKNK1 MKNK2

Further genes annotated to more specific terms (3):
PRKCA, PRKCB, PRKCE
